Organism: Homo sapiens
Source: PathWhiz, Enrichment Map gene sets

Genes (6):
- CYP1A2 (cytochrome P450 family 1 subfamily A member 2)
- CYP2C19 (cytochrome P450 family 2 subfamily C member 19)
- CYP2D6 (cytochrome P450 family 2 subfamily D member 6 (gene/pseudogene))
- CYP3A4 (cytochrome P450 family 3 subfamily A member 4)
- SLC6A2 (solute carrier family 6 member 2)
- SLC6A4 (solute carrier family 6 member 4)

Pathway: Imipramine Metabolism Pathway
Identifier: PW000601
